Organism: Homo sapiens
Source: Enrichr library Rummagene kinases
Set type: gene sets mined from supplementary tables of open-access papers
Resource: https://rummagene.com/

Genes (93):
ABCD2, ACTN1, ACTN3, ADCY1, ADCY5, ADCY9, AGTR1, ALDH1A3, ATP5MC1, ATP6V1E1, BIRC2, BMPR2, CACNG2, CALM3, CCR2, CDC42, CFD, CLDN8, COX7C, CREB3L3, CREB3L4, CTPS2, CYP3A43, CYP3A5, DAG1,
DET1, DNASE2, DNM1, E2F2, EGF, FER, FGF9, FHIT, GNAQ, GNAS, GNB2, GPI, HLA-DQB1, HLA-DQB2, HSPA8, HTR2A, IFNA1, IFNA10, IFNA13, IFNA14, IFNA16, IFNA17, IFNA2, IFNA21, IFNA4,
IFNA5, IFNA6, IFNA7, IFNA8, IL1R1, IL6, IQSEC2, IRS1, LAMA2, LYPLA2, MAVS, MYH2, NLK, OCLN, OR13C9, PAK2, PGR, PIK3CA, PIK3CB, PIK3CG, PIK3R2, PIK3R3, PIK3R5, PRKACB, RAET1E,
RAET1G, RAET1L, RHOA, RPL13, SGCB, SHISA5, TGFB2, TRAF4, UBC, UGT2B10, UGT2B11, UGT2B15, UGT2B17, UGT2B28, UGT2B4, UGT2B7, WBP11, YWHAE

Gene list: PMC10119310-41598 2023 33059 MOESM4 ESM.xlsx-KEGG-geneset-MAP2K6 MAP2K6
Study: PMC10119310
